GO term: receptor antagonist activity
Species: Caenorhabditis elegans
Database: Gene Ontology annotations
Description: The activity of a gene product that interacts with a receptor to decrease the ability of the receptor agonist to bind and activate the receptor.
Identifier: GO:0048019
Parent terms: is a signaling receptor inhibitor activity
Aspect: molecular function
Evidence codes: IEA electronic annotation

Genes annotated directly (1):
- C15C8.4 (Alpha-2-macroglobulin RAP C-terminal domain-containing protein): enables, IEA
